Organism: Mus musculus
Source: miEAA, NPInter mature

microRNAs (5):
mmu-miR-98-5p, mmu-miR-3064-5p, mmu-miR-153-3p, mmu-miR-758-3p, mmu-miR-1961

microRNA set: NONMMUG022612
